Phenotype: gastric hypertrophy
Species: Mus musculus
Database: Mouse Genome Informatics, Mammalian Phenotype annotations of single-gene genotypes
Description: increase in the bulk size of the stomach due to cell enlargement or accumulation of fluids
Identifier: MP:0003285
Parent terms: is a enlarged stomach

Genes whose perturbation gives this phenotype (2):
- Nos1 (nitric oxide synthase 1, neuronal): Nos1<tm1Plh>/Nos1<tm1Plh> PMID:10982771
- Irag1 (inositol 1,4,5-triphosphate receptor associated 1): Irag1<tm1Jens>/Irag1<tm1Jens> PMID:15483626
